Organism: Homo sapiens
Source: CellMarker 2.0
Tissue: Corneal epithelium
Condition: normal

Marker genes (1):
- P75: experiment (PMID 20844981)

Cell type: Epithelial stem cell, Corneal epithelium
Cell Ontology: CL:0000034
Papers: Cultured human corneal epithelial stem/progenitor cells derived from the corneal limbus. In vitro cellular & developmental biology. Animal 2010 (PMID 20844981)
